Organism: Canis lupus familiaris
Source: Gene Ontology annotations
Aspect: molecular function
Evidence codes: IEA electronic annotation

Genes annotated directly (1):
- ABAT (4-aminobutyrate aminotransferase): enables, IEA

GO term: 4-aminobutyrate:2-oxoglutarate transaminase activity
Catalysis of the reaction: 2-oxoglutarate + 4-aminobutanoate = L-glutamate + succinate semialdehyde.
Identifier: GO:0034386
Parent terms: is a transaminase activity
